Organism: Homo sapiens
Source: Harmonizome
Statements describing functions of genes distilled from biomedical publications

PTHLH, SPACA3 (cancerbearing)
BTK, IBTK, PRKCA (ibtkgamma)
ITGAL, ITGAM, ITGB2 (processin)
AIFM3, BCS1L (rieske)
FLCN, PRKN (ivs9)
EGF, HBEGF (cellsbuc)
CLDN6, EZH2 (teratoid)
ADH1B, ADH1C, ALDH2, CYP2E1, SPINK1 (alcoholmetabolizing)
NPY, VIP (ivcd26)
DIO3, PRDX3 (d3mediated)
CFH, IRAK1, MIR146A (factorh)
ERCC6, LANCL2, PARP1 (transcriptionmediated)
COMT, OPRM1 (painsedation)
GNL3, RUNX1, RUNX1T1 (leukaemiainitiating)
HLA-A, HLA-B, HLA-C (b3541)
GRIN1, RELA, SPRY2 (proteinregulated)
BAZ2A, KAT8, SIRT1 (tip5)
RCOR1, REST, SUB1 (factorneuronrestrictive)
ALPG, ESR1 (membranebased)
PPARG, TM6SF2 (fibrosiscirrhosis)
MYL3, SPTLC1 (chain1)
GABBR1, KCNJ6, PARD3, PARD6A, PLCB3 (gproteinactivated)
CD34, IDH1, IDH2, IGFBP7 (leukemiafree)
CTSC, GRN, JAK3, NIPA1 (lossof)
AKT1, ARPC4, BMP7, PPARGC1A (linespecific)
DLL1, FUT4, MIR34A, PROM1 (tumorpropagating)
ADAMTS4, ADAMTS8, ELANE, UCP2 (macrophagerich)
IL1A, IL1B (developmentseverity)
CYBA, JUN (factoraa)
CARD11, F3, NEWENTRY, SOD2 (factorspecific)

Collection: GeneRIF Biological Term Annotations
